Relations of Homo sapiens STX16 in curated interaction databases, through Pathway Commons

STX16 interacts with AGR2 (BioGRID) [PMID 30575818]; APP (IntAct) [PMID 32814053]; ATG9A (BioGRID) [PMID 34369648]; ATP6V1B2 (BioGRID) [PMID 26344197]; BET1 (IntAct/BioGRID) [PMID 29568061]; BIRC3 (BioGRID) [PMID 30948266]; BNIP1 (BioGRID) [PMID 35271311]; CDC42 (BioGRID) [PMID 31871319]; DUSP22 (BioGRID) [PMID 27432908]; EGLN3 (BioGRID) [PMID 26972000]; ESR1 (IntAct/BioGRID) [PMID 31527615]; ESR2 (BioGRID) [PMID 29509190]; GAL3ST2 (BioGRID) [PMID 33961781]; GDPD5 (BioGRID) [PMID 33961781]; H2BC12L (IntAct/BioGRID) [PMID 30021884]; HNRNPH1 (BioGRID) [PMID 26760575]; HTT (IntAct) [PMID 32814053]; LAMP1 (IntAct/BioGRID) [PMID 29568061]; MAPT (IntAct) [PMID 35063084]; MAX (BIND) [PMID 12808131]; MCC (BioGRID) [PMID 33961781]; MCOLN2 (BioGRID) [PMID 33961781]; MEOX2 (IntAct/BioGRID) [PMID 25416956]; MYC (BIND) [PMID 12808131]; NAPA (IntAct/BioGRID) [PMID 26344197, 30833792, 33961781, 35271311].
STX16 interacts with NAPB (IntAct/BioGRID) [PMID 25416956, 32296183]; NAPG (BioGRID) [PMID 33961781]; NSF (BioGRID) [PMID 35271311]; OCRL (IntAct) [PMID 25107275]; PDE2A (BioGRID) [PMID 33087821]; PPM1H (IntAct/BioGRID) [PMID 27880917]; PTP4A2 (BioGRID) [PMID 36300783]; PTPN12 (IntAct/BioGRID/HPRD) [PMID 15231748]; RAC1 (BioGRID) [PMID 31871319]; RAC2 (BioGRID) [PMID 31871319]; RAC3 (BioGRID) [PMID 31871319]; RHOA (BioGRID) [PMID 31871319]; RHOB (BioGRID) [PMID 31871319]; RHOC (BioGRID) [PMID 31871319]; RHOD (BioGRID) [PMID 31871319]; RHOF (BioGRID) [PMID 31871319]; RHOG (BioGRID) [PMID 31871319]; RHOH (BioGRID) [PMID 31871319]; RHOU (BioGRID) [PMID 26598620]; RND2 (BioGRID) [PMID 31871319]; RNF4 (BioGRID) [PMID 29180619]; SAAL1 (BioGRID) [PMID 33961781]; SCFD1 (BioGRID) [PMID 35271311]; SLC39A4 (BioGRID) [PMID 33961781]; SNAP29 (IntAct/BioGRID) [PMID 32296183, 33961781].
STX16 interacts with SPDEF (IntAct/BioGRID) [PMID 30021884]; STX10 (BioGRID) [PMID 35271311]; STX12 (DIP) [PMID 25799061]; STX18 (BioGRID) [PMID 35271311]; STX1A (IntAct/BioGRID) [PMID 32296183]; STX2 (IntAct/BioGRID) [PMID 32296183]; STX4 (IntAct/BioGRID) [PMID 25416956, 32296183]; STX6 (DIP/BioGRID/HPRD) [PMID 11839770, 25799061, 35271311]; STX7 (IntAct/BioGRID) [PMID 28514442]; TAF1 (BIND) [PMID 12808131]; TFRC (BioGRID) [PMID 34709727]; TGOLN2 (IntAct/BioGRID) [PMID 29568061]; TMEM17 (IntAct/BioGRID) [PMID 26638075]; TRIM25 (BioGRID) [PMID 29117863]; TRIM67 (BioGRID) [PMID 36215168]; VAMP3 (DIP/BioGRID/HPRD) [PMID 11839770, 25799061]; VAMP4 (IntAct/DIP/BioGRID/HPRD) [PMID 11839770, 25799061, 28514442, 32296183]; VAMP5 (IntAct/BioGRID) [PMID 25416956, 30833792, 32296183, 33961781]; VPS45 (IntAct/BioGRID/HPRD) [PMID 12110575, 28514442, 32296183, 33961781, 35271311]; VPS50 (IntAct/DIP) [PMID 25799061]; VPS51 (DIP) [PMID 25799061]; VPS52 (DIP) [PMID 25799061]; VPS53 (DIP) [PMID 25799061]; VTI1A (DIP/BioGRID/HPRD) [PMID 11839770, 25799061, 35271311]; ZDHHC17 (IntAct/BioGRID) [PMID 24705354].
STX16 interacts with ZW10 (BioGRID) [PMID 35271311].
STX16 is in a complex with STX6 (CORUM) [PMID 11839770]; VAMP3 (CORUM) [PMID 11839770]; VAMP4 (CORUM) [PMID 11839770]; VTI1A (CORUM) [PMID 11839770]; VTI1B (CORUM) [PMID 11839770].